Organism: Mus musculus
Source: Gene Ontology annotations
Aspect: cellular component
Evidence codes: IDA direct assay; IEA electronic annotation; ISA sequence alignment; ISO sequence orthology; ISS sequence or structural similarity

Genes annotated directly (25):
- Calb2 (calbindin 2): located in, IDA PMID:12868005
- Ccn3 (cellular communication network factor 3): located in, ISS; IEA; ISO
- Dbn1 (drebrin 1): located in, IDA PMID:15084279
- Des (desmin): located in, ISO
- Gja1: located in, IDA (part of cardiac muscle cell; part of ventricle cardiac muscle) PMID:11922902; IDA PMID:12738802; IDA PMID:14595769; IDA PMID:15084279; 6 more
- Gja10: located in, IDA PMID:10329667; IEA
- Gja3: located in, IDA PMID:11786642; IEA; ISO
- Gja4: located in, IEA; ISO
- Gja5: located in, IDA PMID:9501070; IEA; ISO
- Gjb1: located in, IDA (part of luminal epithelial cell of mammary gland) PMID:20089884; IEA; ISO
- Gjb2: located in, IDA PMID:14595769; IDA (part of luminal epithelial cell of mammary gland) PMID:20089884; IDA (part of cochlea) PMID:24590285; IEA; 1 more
- Gjb3: located in, IDA PMID:14595769; IEA; ISO
- Gjb6: located in, IDA PMID:14595769; IDA (part of luminal epithelial cell of mammary gland) PMID:20089884; IDA (part of cochlea) PMID:24590285; IEA; 1 more
- Gjc1: located in, IDA (part of cardiac muscle cell; part of ventricle cardiac muscle) PMID:11922902; IEA; ISO
- Gjc2: located in, IDA PMID:11160382; IEA; ISO
- Gjc3: located in, IEA; ISA PMID:11501764
- Gjd2: located in, ISO; IEA
- Gjd3: located in, IDA PMID:12681499; IEA
- Panx1 (pannexin 1): located in, ISS; IEA; ISO
- Panx3 (pannexin 3): located in, IDA PMID:21690309
- Sgsm3 (small G protein signaling modulator 3): located in, IDA PMID:15709751
- Skp1 (S-phase kinase-associated protein 1): located in, ISO
- Tjp1: located in, ISS; IEA; ISO
- Tjp2: located in, ISO
- Ybx3 (Y box protein 3): located in, ISO PMID:16650609

Genes annotated directly: located in, IEA (6):
- Gja6
- Gja8
- Gjb4
- Gjb5
- Gjd4
- Specc1l (sperm antigen with calponin homology and coiled-coil domains 1-like)

Further genes annotated to more specific terms (1):
Gje1

GO term: gap junction
A cell-cell junction composed of pannexins or innexins and connexins, two different families of channel-forming proteins.
Identifier: GO:0005921
Synonyms: communicating junction; gap junction macula; gap junction plaque; macula communicans; zonula communicans
Parent terms: is a cell-cell junction
Child terms with annotated genes: connexin complex (20)
